Gene set: LINC02082
Species: Homo sapiens
Database: Enrichr library lncHUB lncRNA Co-Expression
Set type: genes whose expression correlates most with the named gene across public RNA-seq samples
Resource: https://amp.pharm.mssm.edu/lnchub/

Genes (100):
APLP2 ARMCX2 ARMCX3 ATP13A4 BMAL1 CC2D2B CLU CRYGN DAPK2 DCSTAMP DHRS3 DMTF1 DOCK3 DRC11 DTX4 DUSP6 ECRG4 ENTPD1 EPOR EZH1 FRMD3 FYN GABRB2 GGTLC3 GLCCI1
GOLGA8A GOLGA8B GRAMD2B GRK4 HHEX ICA1L ID2 IKZF4 ITGA9 KCNJ16 KLHDC8A LCA5 LCN10 LCN12 LINC02881 LMO3 LONRF2 LPAR5 LRP4 LRP5L LTBP3 LUC7L MAN2C1 MGAT4C MSANTD2
NAB2 NELL2 NKX2-1 NOD1 NPC2 PDE5A PHF1 PLPP3 PPP1R21 PROS1 PTCHD4 RAPGEF3 RGL3 RIC3 RNF146 RTL4 RTL5 RXRG SALL1 SERGEF SFTA3 SLC17A5 SLC27A6 SNX1 SNX5
SPACA6 SPMIP8 ST3GAL5 TCERG1L TDRP TENM1 TG TMEM108 TMEM243 TRAK2 TRPC5 TSC22D1 TSHR TTLL3 UPF3A VSTM4 WDR6 WDR86 ZMAT1 ZNF10 ZNF19 ZNF23 ZNF300 ZNF432 ZSCAN18
